Organism: Caenorhabditis elegans
Source: WormEnrichr library Coexpression Predicted GO Cellular Component 2018
Set type: genes predicted for the term from their co-expression with genes already linked to it

Genes (200):
alkb-1, asg-2, atad-3, B0035.15, bckd-1B, C11D2.7, C14B9.10, C16A3.5, C24D10.6, C32E8.9, C34C12.8, C35D10.17, C43E11.9, C45E5.1, clk-1, clpp-1, coq-2, coq-3, coq-5, coq-8, cox-15, cox-17, cps-6, cri-3, cuc-1,
cyc-2.1, cyn-1, cyn-3, cytb-5.1, daf-31, dap-3, ddl-3, dhod-1, djr-1.1, dnc-5, dnj-21, dnj-9, drr-2, ech-5, emg-1, etfa-1, etfb-1, exos-7, F10E9.4, F25G6.8, F30F8.9, F37F2.2, F45G2.8, F45G2.9, F53A3.7,
F53E10.6, F53F1.3, F54A3.5, F54D5.7, F56B3.11, gfm-1, gldi-1, har-1, hpo-18, K07F5.15, K12H4.3, kdp-1, lars-2, lpd-5, lpd-8, lsm-6, mai-2, mals-1, moag-4, moma-1, mpc-1, mpc-2, mppa-1, mppb-1, mrpl-10,
mrpl-11, mrpl-13, mrpl-15, mrpl-16, mrpl-17, mrpl-19, mrpl-2, mrpl-21, mrpl-22, mrpl-23, mrpl-28, mrpl-32, mrpl-34, mrpl-37, mrpl-38, mrpl-41, mrpl-46, mrpl-47, mrpl-49, mrpl-51, mrpl-55, mrpl-58, mrps-11, mrps-12, mrps-14,
mrps-15, mrps-17, mrps-18.C, mrps-18A, mrps-18B, mrps-2, mrps-21, mrps-22, mrps-23, mrps-24, mrps-25, mrps-26, mrps-35, mrps-5, mrps-6, mrps-7, mrps-9, mtrf-1L, mtss-1, natb-1, ndab-1, ndab-2, ndua-12, ndua-2, ndua-5,
ndub-2, ndub-3, ndub-8, nduf-5, nduf-6, nduf-9, ndus-8, nduv-2, nol-16, nsun-5, nuaf-3, nuo-2, nuo-6, oxa-1, phb-2, prdx-6, psme-3, R05D3.6, R119.3, R151.10, rfk-1, romo-1, rpc-25, rpl-13A, rpl-14,
rpl-21, rpl-22, rpl-23, rpl-23A.1, rpl-26, rpl-27, rpl-27A, rpl-28, rpl-29, rpl-31, rpl-32, rpl-34, rpl-35, rpl-36A, rplp-1, rps-15, rps-16, rps-19, rrp-1, rsl-24D1, sdhd-1, set-29, sod-2, T02H6.11, T09A5.5,
T27E9.2, taco-1, taf-13, tba-4, timm-17B.1, timm-23, tin-10, tin-44, tomm-20, tufm-2, ucr-11, W04C9.4, wah-1, Y22D7AL.10, Y39B6A.34, Y47D3A.21, Y47G6A.9, Y48G10A.1, Y53G8AR.8, Y54E5A.5, ZC262.5, ZK1127.4, ZK1127.5, ZK512.4, znf-593

Set: mitochondrial small ribosomal subunit (GO:0005763)
